cerebellar ataxia, impaired intellectual development, and dysequilibrium syndrome 2
Rattus norvegicus, Rat Genome Database disease ontology annotations

A cerebellar ataxia, impaired intellectual development, and dysequilibrium syndrome that has material basis in homozygous mutation in the WDR81 gene on chromosome 17p13.3.

Identifier: DOID:0070557
Synonyms: CAMRQ2; CAMRQ syndrome 2; cerebellar ataxia and mental retardation with or without quadrupedal locomotion 2; CEREBELLAR ATAXIA, INTELLECTUAL DISABILITY, AND DYSEQUILIBRIUM SYNDROME 2; cerebellar ataxia, mental retardation, and disequilibrium syndrome 2; cerebellar ataxia, mental retardation, and dysequilibrium syndrome 2
Parent terms: is a cerebellar ataxia, impaired intellectual development, and dysequilibrium syndrome
Evidence codes: ISO sequence orthology

Genes annotated directly (1):
- Wdr81 (WD repeat domain 81): ISO from CTD; ISO from OMIM; ISO from ClinVar PMID:25741868
